# PINEAL GLAND

Organism: Homo sapiens
Source: Enrichr library TISSUES Experimental 2025
Set type: genes or proteins expressed in a tissue or cell type
Resource: https://tissues.jensenlab.org/Search

Genes (1400):
A2M, AANAT, AARS1, AARS2, ABCD3, ABCE1, ABHD17A, ABHD6, ABLIM1, ACADVL, ACD, ACLY, ACSL3, ACTN1, ACTR10, ACTR1B, ACTR2, ACTR3, ACYP2, ADAR, ADD1, ADD3, ADIPOR1, AFTPH, AGAP3,
AGL, AGPAT1, AGXT, AHCY, AHCYL1, AIG1, AIPL1, AKR1B1, ALDH2, ALDH9A1, ALKBH5, AMOTL2, AMPD2, AMZ2, ANAPC11, ANAPC13, ANO2, ANP32B, ANP32E, ANXA5, ANXA6, AP2A1, AP2M1, AP3D1, APEX1,
APLP1, APLP2, APMAP, APOD, APP, AQP3, ARCN1, ARF3, ARF4, ARFGAP3, ARFIP2, ARGLU1, ARHGAP18, ARHGAP21, ARHGAP45, ARHGAP5, ARL3, ARL4C, ARL5A, ARL6IP1, ARL6IP4, ARL6IP5, ARL8B, ARMCX1, ARMCX3,
ARMCX6, ARPC1A, ARPC2, ARPP19, ARV1, ARVCF, ASB13, ASMT, ASS1, ATF4, ATP1A2, ATP1A3, ATP1B2, ATP1B3, ATP2A2, ATP5F1A, ATP5F1B, ATP5F1D, ATP5F1E, ATP5IF1, ATP5MC2, ATP5MC3, ATP5MF, ATP5MG, ATP5MJ,
ATP5MK, ATP5PB, ATP5PD, ATP5PF, ATP5PO, ATP6AP1, ATP6AP2, ATP6V0A1, ATP6V0B, ATP6V0C, ATP6V0D1, ATP6V0E2, ATP6V1A, ATP6V1B2, ATP6V1D, ATP6V1F, ATP6V1G1, ATP6V1G2, ATP6V1H, ATRAID, ATXN10, B2M, B3GAT3, B4GAT1, BACE1,
BAG1, BAG6, BANF1, BBS1, BBS2, BBX, BCAP31, BCAS2, BCL2L13, BCLAF1, BCO1, BEX2, BEX3, BEX4, BHLHE40, BHLHE41, BIN1, BIRC2, BLCAP, BLOC1S1, BLOC1S6, BMERB1, BNIP3L, BPHL, BRD3,
BRD7, BSDC1, BSG, BTBD1, BTBD8, BTG1, BZW1, BZW2, C2CD2, CABP1, CADM1, CALCOCO1, CALCOCO2, CALM1, CALM2, CALM3, CAMK2G, CAMK2N2, CAMKMT, CAMLG, CAMTA1, CANX, CAP1, CAPNS1, CAPRIN1,
CAPRIN2, CAPZA2, CAPZB, CASC3, CBX3, CBX6, CBX7, CCDC28A, CCDC85B, CCDC92, CCND3, CCT2, CCT3, CCT4, CCT5, CCT6A, CCT7, CCT8, CD200, CD59, CD63, CD74, CD81, CD99, CDC123,
CDCA3, CDHR1, CDIPT, CDK2AP1, CDK5RAP3, CDKN1B, CDO1, CELF1, CELF3, CERS6, CES2, CETN3, CFAP298, CHD4, CHGB, CHID1, CHMP5, CHRNA3, CHST1, CIAO2B, CIAPIN1, CIMIP2A, CIRBP, CKAP4, CKB,
CLASP2, CLCN3, CLIP3, CLNS1A, CLSTN1, CLTA, CLTC, CLU, CMC2, CNBP, CNDP2, CNGB3, CNOT7, COL16A1, COMMD3, COMMD3-BMI1, COPB1, COPRS, COPS4, COPS7A, COPS8, COX17, COX4I1, COX5A, COX5B,
COX6A1, COX6B1, COX6C, COX7A2, COX7A2L, COX7B, COX8A, COXFA4, CPE, CPLX4, CPSF7, CRABP2, CREB3L3, CREBL2, CRELD2, CRMP1, CRX, CRY2, CRYAB, CS, CSDE1, CSNK1A1, CSNK2B, CSRP1, CST3,
CSTB, CTBP1, CTBP2, CTSA, CTSB, CTSD, CTSF, CUTA, CWC22, CXADR, CYB5R3, CYCS, CYFIP2, CYP51A1, DAD1, DARS1, DCN, DCTN1, DCTN2, DCTN3, DCTN6, DDB1, DDC, DDIT3, DDIT4L,
DDOST, DDR1, DDX1, DDX17, DDX24, DDX39B, DDX5, DDX50, DDX55, DENND5A, DGCR6L, DHRS11, DHX15, DHX32, DNAAF3, DNAJA1, DNAJB1, DNAJB2, DNAJC5, DNAJC6, DNM1, DPM3, DPYD, DPYSL2, DPYSL3,
DST, DSTN, DTX4, DUSP12, DUSP28, DUT, DVL1, DYNC1H1, DYNC1I2, DYNC2I2, DYNLL1, DYNLRB1, DYNLT3, ECHS1, EDF1, EEF1A2, EEF1B2, EEF1D, EEF2, EFR3A, EHD3, EIF1, EIF1B, EIF3CL, EIF3D,
EIF3E, EIF3F, EIF3H, EIF3I, EIF3K, EIF3L, EIF4A1, EIF4A2, EIF4A3, EIF4B, EIF4G2, EIF4H, EIF5, ELOB, ELOVL4, EMC7, EML6, ENO1, ENO2, ENO3, ENOSF1, ENPP2, ENSA, EPB41L3, EPB41L5,
EPHX1, EPM2AIP1, EPS15, ERH, ERP29, ESD, ESRRA, ESRRG, ETFA, ETFB, EVL, FAM107A, FAM120A, FAM156B, FAM169A, FAM20B, FAM222A, FAM234B, FAM3C, FAM50A, FAM53C, FAM89A, FAM8A1, FARSB, FASTK,
FAU, FBXL5, FBXO34, FBXO7, FBXO9, FDFT1, FGD1, FGF13, FKBP2, FKBP3, FKBP4, FLYWCH2, FMNL3, FNTA, FRMPD1, FTH1, FTO, FUNDC1, FUS, GABARAP, GABARAPL2, GABRG2, GALNT11, GANAB, GAP43,
GARS1, GATA2, GCC2, GCH1, GCSH, GDF10, GDI1, GDI2, GDPD5, GET1, GFAP, GGACT, GHITM, GINS2, GIPC1, GJA1, GLDC, GLG1, GLO1, GLOD4, GLRX5, GLUL, GNB1, GNB5, GNGT1,
GNL1, GNPTG, GOLGA3, GOLPH3, GOLT1A, GORASP2, GOT2, GPBP1, GPM6A, GPM6B, GPRASP1, GPX3, GPX4, GRB10, GRINA, GRIPAP1, GRTP1, GSE1, GSG1, GSN, GSTA4, GSTP1, GTF2A2, GTF2H5, GTF2I,
GTF3C1, GUCA1ANB-GUCA1A, GUK1, H1-10, H2AC6, H2AZ1, H2BC21, H3-3B, H3-5, H4C15, HADHB, HAGH, HAX1, HDAC8, HDDC2, HEBP1, HEBP2, HEG1, HERPUD1, HEXB, HEY1, HIF1A, HIGD1A, HINT1, HLA-DRB3,
HLTF, HMGB2, HMGN1, HMGN3, HNRNPA0, HNRNPA2B1, HNRNPA3, HNRNPAB, HNRNPC, HNRNPD, HNRNPDL, HNRNPH1, HNRNPH2, HNRNPH3, HNRNPK, HNRNPM, HNRNPR, HNRNPUL2, HPCAL1, HPRT1, HSBP1, HSD17B12, HSP90AA1, HSP90AB1, HSP90B1,
HSPA1A, HSPA1B, HSPA5, HSPA8, HSPA9, HSPB1, HSPB8, HSPD1, HSPE1, HSPH1, HTATSF1, HTRA1, HYOU1, IARS1, IARS2, IER2, IGFBP5, IGFBP7, IGSF21, IL18BP, ILK, IMPA1, IMPG2, INA, INO80B,
INPP5A, INSM1, INSM2, IQSEC1, ISCU, ISOC1, ITFG1, ITGAE, ITGAV, ITGB1BP1, ITM2B, ITM2C, JAK1, JTB, JUND, KARS1, KCNB1, KCNIP2, KCNK3, KCTD12, KHDC4, KIDINS220, KIF1B, KIF20B, KIF23,
KIF5B, KIFAP3, KIFBP, KLC1, KLHDC2, KLHDC8A, KLHL9, KMT2E, KMT5C, KPNA2, KPNB1, KTN1, LAMB1, LAMP1, LAMTOR1, LAMTOR5, LAPTM4A, LAPTM4B, LASP1, LDHA, LDHD, LENG1, LENG8, LGALS1, LHFPL6,
LHX3, LMAN1L, LMBR1L, LMBRD1, LMOD1, LOC102724428, LONP1, LPGAT1, LRPAP1, LRPPRC, LRRC47, LRRTM2, LRTM1, LSM1, LSM3, LSM4, LTA4H, LUC7L3, LYPLA1, LZTS3, MACF1, MACROH2A1, MADD, MAEA, MAGED1,
MAN2A2, MAN2B2, MAP1B, MAP1LC3B, MAP1LC3B2, MAP4, MAP7, MAPK1IP1L, MAPK6, MAPKAPK2, MAPRE2, MARCHF8, MARCKS, MARK4, MARS1, MAT2A, MAT2B, MATN2, MBOAT7, MBTPS1, MCCD1, MDH2, MED13, MEGF10, MEST,
METTL5, METTL9, MFGE8, MGLL, MGP, MGST1, MGST3, MICU2, MIEN1, MIMS2, MINDY2, MINDY4, MITF, MKNK2, MKRN2, MLF2, MMADHC, MMD, MOAP1, MOGAT1, MORF4L1, MORF4L2, MPC1, MPC2, MPZ,
MRFAP1, MRFAP1L1, MRPL3, MRPL41, MRPL57, MSL1, MT3, MTCH1, MTIF3, MTPN, MTUS1, MXI1, MXRA7, MYCBP2, MYH10, MYL12A, MYL12B, MYL6, MYL6B, MYO10, MYO6, MYOC, NAE1, NAP1L1, NAP1L2,
NAP1L3, NAPSA, NARS1, NAXD, NBR1, NCALD, NCBP2, NCKAP1, NCOA4, NCSTN, NDFIP1, NDRG1, NDRG3, NDRG4, NDUFA1, NDUFA11, NDUFA12, NDUFA13, NDUFA5, NDUFAB1, NDUFB1, NDUFB11, NDUFB2, NDUFB3, NDUFB4,
NDUFB5, NDUFB6, NDUFB8, NDUFB9, NDUFC1, NDUFC2, NDUFS1, NDUFS2, NDUFS5, NDUFS6, NDUFV1, NDUFV2, NECAP1, NEDD8, NEFH, NEFM, NELL2, NFE2L1, NFE2L2, NFKBIA, NGRN, NHP2, NIPSNAP1, NISCH, NKTR,
NME2, NME7, NOAZFP, NOMO1, NONO, NOP10, NOP53, NOSIP, NOTCH2NLB, NPDC1, NPEPL1, NPEPPS, NPLOC4, NPM1, NR1D2, NRDC, NREP, NSA2, NSF, NSRP1, NT5C3B, NUCB1, NUCB2, NUCKS1, NUP210L,
NXF1, OAT, OAZ1, OCIAD1, OGA, OGDHL, OGT, OLA1, OLFM1, OS9, OTX2, OVOL3, P4HA2, P4HB, P4HTM, PABPC4, PACSIN2, PADI2, PAFAH1B1, PAGE3, PAPSS1, PARK7, PARP1, PAX6, PCBP1,
PCBP2, PCBP4, PCDHGC4, PCMT1, PCMTD2, PCNP, PCSK1, PCSK1N, PCSK2, PDE2A, PDE6D, PDE6H, PDIA3, PDIA6, PDZD9, PEA15, PEBP1, PFDN2, PFDN5, PFKM, PFN1, PFN2, PGAM4, PGK1, PGRMC1,
PHB2, PHF1, PHLPP1, PI4KA, PI4KB, PIEZO1, PIGP, PIK3R1, PILRB, PINK1, PIP4K2C, PIP5K1C, PJA2, PJVK, PKM, PLA2G4C, PLAAT1, PLCD3, PLCL1, PLD3, PLEKHA7, PLEKHB1, PLEKHB2, PLP1, PLPPR4,
PLTP, PLXDC1, PMP2, PNISR, PNMA1, PNMA8A, POGZ, POLR1D, POLR2B, POLR2G, POLR2K, POLR2L, POLR3H, POMP, PON2, PP2D1, PPA1, PPA2, PPFIA4, PPIB, PPP1CC, PPP2CA, PPP2CB, PPP2R1A, PPP3CB,
PPT1, PRAM1, PRCP, PRDM4, PRDX1, PRDX2, PRDX3, PRDX4, PRDX5, PREPL, PRICKLE4, PRKACB, PRKAR1A, PRKAR2B, PRKCSH, PRMT1, PRNP, PRPF8, PRPH2, PRR13, PRR16, PRRC2B, PRXL2B, PSMA1, PSMA3,
PSMA4, PSMA6, PSMB1, PSMB2, PSMB3, PSMB4, PSMB5, PSMB6, PSMB7, PSMC1, PSMC5, PSMC6, PSMD1, PSMD10, PSMD14, PSMD2, PSMD4, PSMD6, PSMD8, PSME2, PSMG2, PTGES3, PTP4A1, PTP4A2, PTP4A3,
PTPN13, PTPRA, PTPRN, PTS, PTTG1IP, PUF60, PUM1, PUM2, PURA, PXMP2, PYM1, QARS1, QDPR, R3HDM2, RAB10, RAB11A, RAB1A, RAB23, RAB3A, RAB3GAP1, RAB6A, RAB6C, RABGAP1, RACK1, RAD21,
RAN, RANBP6, RANBP9, RBBP7, RBFOX2, RBIS, RBM14-RBM4, RBM39, RBP1, RBP3, RCN1, RCVRN, REC114, REEP5, RELN, REPIN1, RETREG3, RETSAT, RHBDD2, RHEB, RHOA, RHOB, RHOQ, RHOT1, RING1,
RNASEH2A, RNF103, RNF11, RNF13, RNF187, RNPS1, ROBO2, ROGDI, ROMO1, RPAIN, RPL10A, RPL11, RPL14, RPL18, RPL18A, RPL19, RPL22, RPL23, RPL27, RPL27A, RPL28, RPL30, RPL32, RPL34, RPL35,
RPL35A, RPL36A, RPL36AL, RPL37, RPL37A, RPL39, RPL4, RPL5, RPL6, RPL8, RPL9, RPLP0, RPLP1, RPLP2, RPN2, RPS11, RPS13, RPS14, RPS15, RPS15A, RPS16, RPS18, RPS19, RPS21, RPS23,
RPS24, RPS25, RPS26, RPS27A, RPS27L, RPS28, RPS29, RPS3, RPS3A, RPS4X, RPS5, RPS6, RPS7, RPS8, RPS9, RRAGA, RSF1, RSL24D1, RSPH10B, RSRC2, RSRP1, RTBDN, RTCB, RTL6, RTN3,
RTN4, RTRAF, RUNDC3A, RWDD1, RXRG, RYR1, S100A10, S100A9, SALL1, SALL2, SAP18, SARAF, SARNP, SARS1, SATB1, SCAMP5, SCAND3, SCAP, SCG2, SCG3, SCG5, SCOC, SCRN1, SDC4, SDR39U1,
SEC11A, SEC11C, SEC13, SEC14L5, SEC31A, SEC61B, SEC61G, SEC62, SELENOF, SELENOK, SELENOT, SELENOW, SEPTIN2, SEPTIN7, SERF1A, SERINC1, SERINC3, SERPINF1, SERPINI1, SET, SETD3, SF1, SF3B1, SF3B2, SF3B5,
SF3B6, SFPQ, SFTPA2, SFXN3, SGK1, SH2B3, SH2D2A, SH3BGRL, SH3BGRL3, SH3BP5, SHOC2, SKP1, SLC12A5, SLC17A7, SLC20A1, SLC25A18, SLC25A21, SLC25A22, SLC25A3, SLC25A36, SLC25A4, SLC25A5, SLC25A6, SLC2A3, SLC30A9,
SLC35E2B, SLC39A6, SLC3A2, SLC5A3, SLC6A17, SLC6A8, SLC7A5, SLIRP, SMARCA5, SMDT1, SNAP25, SNAP91, SNRNP200, SNRNP70, SNRPD3, SNRPG, SNU13, SNW1, SNX22, SNX32, SOAT1, SOD1, SON, SORL1, SPAG16,
SPAG7, SPARC, SPARCL1, SPATA20, SPATA9, SPATS2L, SPCS1, SPCS2, SPG21, SPINT2, SPOCK1, SPON2, SPTAN1, SPTBN1, SQSTM1, SRMS, SRP14, SRP9, SRPK3, SRRM2, SRSF1, SRSF2, SRSF3, SRSF4, SRSF5,
SSR4, SST, ST13, ST18, ST3GAL5, ST6GALNAC5, STARD7, STAU1, STMN1, STX12, STXBP1, SUCLA2, SUCLG1, SUGP2, SUMO1, SUMO2, SUN1, SUPT16H, SUSD6, SV2A, SV2B, SYCP2, SYNJ1, SYP, SYT1,
SYT4, TAC4, TAF7, TAX1BP1, TBC1D9, TBC1D9B, TBCA, TBCB, TBL1XR1, TCEA1, TCEAL2, TCEAL4, TCEAL6, TCEAL9, TCF25, TECPR1, TECR, TENT5A, TERF2IP, TEX35, TFPI2, TFPT, TGFBI, THBS4, THY1,
TIMM22, TIMM8B, TIMMDC1, TIMP1, TIMP3, TKT, TLCD3B, TLE5, TM2D3, TM9SF2, TMA7, TMBIM6, TMCC2, TMCO1, TMED10, TMED2, TMED9, TMEM130, TMEM147, TMEM14B, TMEM163, TMEM230, TMEM35A, TMEM47, TMEM59,
TMEM70, TMEM9B, TMSB10, TMSB4X, TMT1A, TMX2, TMX4, TNPO1, TNPO2, TOB1, TOMM20, TOMM40, TOMM7, TOMM70, TOP1, TP53BP2, TPD52, TPD52L1, TPH1, TPI1, TPR, TPT1, TRA2B, TRAPPC8, TRIM2,
TRIM28, TRIM44, TRIR, TSC1, TSC22D1, TSEN34, TSG101, TSNAX, TSPAN13, TSPAN3, TSPAN7, TSPYL1, TSPYL5, TTBK1, TTC19, TTC23, TTC3, TTR, TUBA1A, TUBA4A, TUFM, TXNDC15, TXNDC17, TXNIP, TXNL1,
TXNL4A, TXNRD1, U2AF1, UBA1, UBA2, UBA52, UBB, UBC, UBE2D3, UBE2E1, UBE2E3, UBE4A, UBL3, UBL5, UBQLN2, UFC1, UGP2, UNC13B, UQCR10, UQCRB, UQCRC1, UQCRFS1, UQCRH, UQCRQ, UROD,
USO1, USP11, USP22, USP33, USP47, USP48, USP9X, VAMP2, VBP1, VCP, VDAC1, VDAC3, VIM, VKORC1, VOPP1, VPS28, VPS4A, VPS52, VPS72, VTA1, VTI1B, WASF3, WBP11, WBP2, WDR1,
WDR26, WDR45B, WDR6, WDR7, WDR82, WDR83OS, WHRN, WIPI2, WLS, WNT3A, WSB2, WSCD1, XPNPEP3, XPO1, XRCC5, XRCC6, YBX1, YME1L1, YPEL5, YTHDC1, YTHDF1, YWHAB, YWHAE, YWHAQ, YWHAZ,
ZBTB18, ZBTB20, ZC3H11A, ZCRB1, ZFAND2B, ZFAND5, ZFAND6, ZFP36, ZFR, ZIC1, ZMIZ1, ZMYND11, ZNF146, ZNF207, ZNF28, ZNF331, ZNF365, ZNF385A, ZNF423, ZNF706, ZNF786, ZNF91, ZRANB1, ZSCAN18, ZYG11A
